Organism: Homo sapiens
Source: miEAA, miRPathDB GO Biological process mature

microRNAs (4):
hsa-miR-130a-3p, hsa-miR-29b-3p, hsa-miR-21-5p, hsa-miR-26a-5p

microRNA set: branch elongation involved in mammary gland duct branching
